Organism: Pseudomonas aeruginosa PAO1
Source: Gene Ontology annotations
Aspect: molecular function
Evidence codes: IBA biological aspect of ancestor; IEA electronic annotation

Genes annotated directly (1):
- ispE: enables, IEA; IBA

GO term: 4-(cytidine 5'-diphospho)-2-C-methyl-D-erythritol kinase activity
Catalysis of the reaction: 4-CDP-2-C-methyl-D-erythritol + ATP = 4-CDP-2-C-methyl-D-erythritol 2-phosphate + ADP + 2 H+.
Identifier: GO:0050515
Synonyms: 4-diphosphocytidyl-2C-methyl-D-erythritol kinase activity
Parent terms: is a kinase activity; is a phosphotransferase activity, alcohol group as acceptor
